Organism: Macaca mulatta
Source: Gene Ontology annotations
Aspect: molecular function
Evidence codes: IEA electronic annotation

Genes annotated directly (1):
- ZNF319 (zinc finger protein 319): enables, IEA

Further genes annotated to more specific terms (8):
CNGA1, CNGA2, CNGA3, CNGA4, CNGB3, HCN1, HCN2, HCN4

GO term: cyclic nucleotide-activated monoatomic ion channel activity
Enables the transmembrane transfer of an ion by a channel that opens when a cyclic nucleotide has been bound by the channel complex or one of its constituent parts.
Identifier: GO:0043855
Synonyms: cyclic nucleotide activated ion channel activity; cyclic nucleotide gated ion channel activity; cyclic nucleotide-gated monoatomic ion channel activity
Parent terms: is a ligand-gated monoatomic ion channel activity
Child terms with annotated genes: intracellularly cyclic nucleotide-activated monoatomic cation channel activity (9)
